# abnormal placenta development

Organism: Mus musculus (genes given as human orthologs)
Source: Harmonizome dataset MPO Gene-Phenotype Associations
Set type: phenotype
Association: gene-phenotype associations from phenotyping studies of knockout mice
Measurement: association by various assays depending on phenotype

malformed or incomplete differentiation of the organ of metabolic exchange between the fetus and mother (Mammalian Phenotype Ontology, MP_0001712)

Genes (146):
- HNRNPU (heterogeneous nuclear ribonucleoprotein U)
- WNT6 (Wnt family member 6)
- CHMP5 (charged multivesicular body protein 5)
- FN1 (fibronectin 1)
- PLAC1 (placenta associated 1)
- IL11RA (interleukin 11 receptor subunit alpha)
- ARNT (aryl hydrocarbon receptor nuclear translocator)
- NCOA6 (nuclear receptor coactivator 6)
- TMED2 (transmembrane p24 trafficking protein 2)
- ITGB1 (integrin subunit beta 1)
- DLGAP5 (DLG associated protein 5)
- NR6A1 (nuclear receptor subfamily 6 group A member 1)
- PNPLA6 (patatin like domain 6, lysophospholipase)
- TFDP1 (transcription factor Dp-1)
- FOSL1 (FOS like 1, AP-1 transcription factor subunit)
- TSIX (TSIX transcript, XIST antisense RNA)
- ASCL2 (achaete-scute family bHLH transcription factor 2)
- TENM4 (teneurin transmembrane protein 4)
- UBE2L3 (ubiquitin conjugating enzyme E2 L3)
- MIB1 (MIB E3 ubiquitin protein ligase 1)
- NF2 (NF2, moesin-ezrin-radixin like (MERLIN) tumor suppressor)
- HAND1 (heart and neural crest derivatives expressed 1)
- LAMA1 (laminin subunit alpha 1)
- POU2F1 (POU class 2 homeobox 1)
- CXXC1 (CXXC finger protein 1)
- TBXT (T-box transcription factor T)
- LEFTY2 (left-right determination factor 2)
- ELAVL1 (ELAV like RNA binding protein 1)
- GTF2I (general transcription factor IIi)
- CHM (CHM Rab escort protein)
- AURKB (aurora kinase B)
- ENPP2 (ectonucleotide pyrophosphatase/phosphodiesterase 2)
- RTL1 (retrotransposon Gag like 1)
- CCN1 (cellular communication network factor 1)
- DLX3 (distal-less homeobox 3)
- MPI (mannose phosphate isomerase)
- EPB41L5 (erythrocyte membrane protein band 4.1 like 5)
- HMX3 (H6 family homeobox 3)
- VCAM1 (vascular cell adhesion molecule 1)
- USP9X (ubiquitin specific peptidase 9 X-linked)
- RANGAP1 (Ran GTPase activating protein 1)
- PTGS2 (prostaglandin-endoperoxide synthase 2)
- VHL (von Hippel-Lindau tumor suppressor)
- SMAD4 (SMAD family member 4)
- ESRRB (estrogen related receptor beta)
- GJB3 (gap junction protein beta 3)
- THBD (thrombomodulin)
- FBXL5 (F-box and leucine rich repeat protein 5)
- TRIP12 (thyroid hormone receptor interactor 12)
- PRLR (prolactin receptor)
- NCKAP1 (NCK associated protein 1)
- CR1L (complement C3b/C4b receptor 1 like)
- DAP3 (death associated protein 3)
- PAXIP1 (PAX interacting protein 1)
- FOXF1 (forkhead box F1)
- COMMD1 (copper metabolism domain containing 1)
- ZFP36L1 (ZFP36 like 1 zinc finger CCCH-type)
- FGFR2 (fibroblast growth factor receptor 2)
- PTK2 (protein tyrosine kinase 2)
- DAD1 (defender against cell death 1)
- NPM1 (nucleophosmin 1)
- CTBP2 (C-terminal binding protein 2)
- SMAD5 (SMAD family member 5)
- GCM1 (GCM transcription factor 1)
- CUL7 (cullin 7)
- DDX11 (DEAD/H-box helicase 11)
- SOCS3 (suppressor of cytokine signaling 3)
- SRC (SRC proto-oncogene, non-receptor tyrosine kinase)
- PGR (progesterone receptor)
- GJB5 (gap junction protein beta 5)
- TGFB1 (transforming growth factor beta 1)
- ERF (ETS2 repressor factor)
- GJB2 (gap junction protein beta 2)
- NOTCH2 (notch receptor 2)
- UBR5 (ubiquitin protein ligase E3 component n-recognin 5)
- RAF1 (Raf-1 proto-oncogene, serine/threonine kinase)
- SMAD2 (SMAD family member 2)
- PTEN (phosphatase and tensin homolog)
- MAP2K1 (mitogen-activated protein kinase kinase 1)
- SPINT1 (serine peptidase inhibitor, Kunitz type 1)
- PLPP3 (phospholipid phosphatase 3)
- CCDC160 (coiled-coil domain containing 160)
- CSF2 (colony stimulating factor 2)
- PDPK1 (3-phosphoinositide dependent protein kinase 1)
- PPARG (peroxisome proliferator activated receptor gamma)
- BPTF (bromodomain PHD finger transcription factor)
- GNPNAT1 (glucosamine-phosphate N-acetyltransferase 1)
- TERF1 (telomeric repeat binding factor 1)
- STK11 (serine/threonine kinase 11)
- DPH3 (diphthamide biosynthesis 3)
- SS18 (SS18 subunit of BAF chromatin remodeling complex)
- ABCA1 (ATP binding cassette subfamily A member 1)
- RPS6KA6 (ribosomal protein S6 kinase A6)
- DHX9 (DExH-box helicase 9)
- FURIN (furin, paired basic amino acid cleaving enzyme)
- SMAD1 (SMAD family member 1)
- WDR83 (WD repeat domain 83)
- HEMK2 (HemK methyltransferase 2, ETF1 glutamine and histone H4 lysine)
- ETV2 (ETS variant transcription factor 2)
- PPARD (peroxisome proliferator activated receptor delta)
- DNAJB6 (DnaJ heat shock protein family (Hsp40) member B6)
- CDX2 (caudal type homeobox 2)
- DNMT3L (DNA methyltransferase 3 like)
- MAPK1 (mitogen-activated protein kinase 1)
- TFAP2C (transcription factor AP-2 gamma)
- TPT1 (tumor protein, translationally-controlled 1)
- RTEL1 (regulator of telomere elongation helicase 1)
- KAT7 (lysine acetyltransferase 7)
- NODAL (nodal growth differentiation factor)
- LDB1 (LIM domain binding 1)
- MET (MET proto-oncogene, receptor tyrosine kinase)
- ABI1 (abl interactor 1)
- NCOA1 (nuclear receptor coactivator 1)
- WNT2 (Wnt family member 2)
- ITGA4 (integrin subunit alpha 4)
- CCNF (cyclin F)
- PLK2 (polo like kinase 2)
- MAPK14 (mitogen-activated protein kinase 14)
- AKT1 (AKT serine/threonine kinase 1)
- GRB2 (growth factor receptor bound protein 2)
- HIRA (histone cell cycle regulator)
- IL15 (interleukin 15)
- GTF2IRD1 (GTF2I repeat domain containing 1)
- UTF1 (undifferentiated embryonic cell transcription factor 1)
- MTOR (mechanistic target of rapamycin kinase)
- ETS2 (ETS proto-oncogene 2, transcription factor)
- HGS (hepatocyte growth factor-regulated tyrosine kinase substrate)
- PDGFRA (platelet derived growth factor receptor alpha)
- WNT7B (Wnt family member 7B)
- F2R (coagulation factor II thrombin receptor)
- FGG (fibrinogen gamma chain)
- IPMK (inositol polyphosphate multikinase)
- HUS1 (HUS1 checkpoint clamp component)
- SETD2 (SET domain containing 2, histone lysine methyltransferase)
- ESX1 (ESX homeobox 1)
- ATAD3A (ATPase family AAA domain containing 3A)
- VPS26A (VPS26 retromer complex component A)
- CRB2 (crumbs cell polarity complex component 2)
- FKBP4 (FKBP prolyl isomerase 4)
- PRDM1 (PR/SET domain 1)
- TBX4 (T-box transcription factor 4)
- PPP1R8 (protein phosphatase 1 regulatory subunit 8)
- PKD1 (polycystin 1, transient receptor potential channel interacting)
- ITGB8 (integrin subunit beta 8)
- SOX2 (SRY-box transcription factor 2)
- SLC34A2 (solute carrier family 34 member 2)

Link: http://www.informatics.jax.org/searches/Phat.cgi?id=MP:0001712
